Transcription factor: PRDM6 (PR/SET domain 6)
Species: Homo sapiens
Database: ChEA3 tissue library, heart
Content: genes co-expressed with the factor in samples of this tissue

Co-expressed genes (300):
IGDCC3, SKP2, TMEM98, FOXF1, HIC2, NOL4L, TENM3, KIF24, HUNK, ASH2L, NAALAD2, SRSF12, CRISPLD1, LEF1, RAB3C, TCF7L2, TMEM97, SERINC5, CTSV, HOXB5, CCDC34, SPIN4, POLD3, ZNF608, SLC39A2,
USP27X, PAQR8, UGT3A1, TCERG1, XKR5, HNF4A, IPO5P1, PRSS16, NCCRP1, SMC3, MEX3A, TAC3, HJURP, AFF2, GINS2, PRR11, RPL15, MED28, CKAP2L, TTLL4, HMGXB4, PLPPR5, GLI3, BMP4, ACRV1,
ARID3A, SYT10, ST13, CTC-359D24.3, UBE2R2, GPC6, SGO1, ZNF280B, NCAPG, MYO6, BACH2, EZH2, SMARCC1, NKX2-3, SHTN1, SSBP3, KRT19, SRC, PCDH8, HMGA2, RNF214, HDAC2, RCN2, USP42, STRBP,
MYCBP, MND1, HACD3, RAD51, BTF3L4, FIRRM, CASK, ARHGAP32, AGBL5, RHOU, CSNK2A2, FAM89A, NPM1, SLC4A8, ZC4H2, OCLN, SPRING1, RP11-255H23.2, FBXO5, SRSF7, KIF4A, FARP1, RPL6, NCAPH, UMPS,
GMPS, SOX11, SDK1, CPAP, FBXO17, AGPAT4, NUP50, DBF4, LYPD6, RIMS2, NUP37, PROM1, CBX1, DSG2, CPN1, ARSL, ELOVL6, DTL, TIAM2, KDM6A, SET, FBXW8, YWHAE, E2F5, MID1,
RBM47, MCOLN3, USP51, RPS15A, KCNH5, KNOP1, ESPL1, AMOT, EML5, DSC2, SGPL1, EMC3-AS1, RAD51AP1, GATA3, PITX2, SNCAIP, RAN, TMEM92, MIS18A, ADAT2, DCLRE1B, DLX3, GINS1, MYCL, ALDH7A1,
KEL, CENPU, CDH3, SPDL1, ZNF689, F7, ATXN7L3B, SNX24, TMEM87A, FGFR2, GULP1, PSPC1, TSPAN6, ZNF334, CDK4, SENP1, CDCA4, OTX2, RFC5, SRP72, IGF2BP2, BRD7, TPM3P9, ZWILCH, VIL1,
FANCI, NCBP3, VWA5A, CCNF, GTSE1, LRRC1, TRIM59, ZNF391, GLCCI1, DCX, FGFR3, SUMO2, IGDCC4, FAM149B1, AUTS2, MARVELD2, GXYLT1, PARD6G, ZBED4, TET1, HTR1E, ZNF695, POGK, ZNF93, RPL31,
DDX52, CELF4, CSE1L, NUCLEOLINP1, BMF, PARD6B, DDX19B, CSRP2, EXO1, MTTP, TTF2, UGT3A2, LINGO2, EPHB2, TPT1, HNRNPD, RP11-603J24.9, PCDHA5, ZMYND8, MINAR1, AHCYL1, FANCD2, KIF20B, RRM2, NEO1,
MCM10, ZDHHC8BP, CENPE, KIF23, TMEM18, NRP2, TLK2, SLC25A13, SLC25A17, TIMELESS, KIF15, FERMT1, XRN2, QPRT, STOX1, TOX3, FLRT3, CDYL, EFS, SORD, ZNF195, FADS1, CCNA2, RELN, SIMC1,
NPC2, RTF1, RUBCNL, MASTL, ASXL3, CDCA7, TDP1, OLA1, APOC1, MYO19, MIS12, SIN3A, GID8, CYB5D1, NR6A1, SRRM1, SLC35B4, IPO9, NIFK, TIAM1, UTP3, MAGOHB, RAD54L2, ZIK1, GRHL2,
CACNG4, CHEK1, OFD1, ISL1, SMC1A, DNMT3A, CSTF3, IST1, XRCC5, ADCY10, STIL, CDC6, METAP2, BCL11B, KIF18A, ARHGAP11A, KIAA1958, ZNF618, PSTPIP2, CTTNBP2, LDAH, IVNS1ABP, ZKSCAN2, CFDP1, CIT
